Stem cell, Brain
Homo sapiens, CellMarker 2.0

Cell Ontology: CL:0000034
Papers: Efficient and rapid derivation of primitive neural stem cells and generation of brain subtype neurons from human pluripotent stem cells. Stem cells translational medicine 2013 (PMID 24113065) | LGR5/GPR49 is implicated in motor neuron specification in nervous system. Neuroscience letters 2014 (PMID 25451725) | Identification of Embryonic Neural Plate Border Stem Cells and Their Generation by Direct Reprogramming from Adult Human Blood Cells. Cell stem cell 2019 (PMID 30581079) | Single-cell atlas of early human brain development highlights heterogeneity of human neuroepithelial cells and early radial glia. Nature neuroscience 2021 (PMID 33723434) | Microglia integration into human midbrain organoids leads to increased neuronal maturation and functionality. Glia 2022 (PMID 35262217)
Tissue: Brain
Condition: normal

Marker genes (8):
- SOX2 (SRY-box transcription factor 2): experiment (PMID 24113065, 30581079, 33723434, 35262217)
- LGR5 (leucine rich repeat containing G protein-coupled receptor 5): experiment (PMID 25451725)
- NESTIN: experiment (PMID 30581079)
- PAX6 (paired box 6): experiment (PMID 24113065, 30581079)
- Nestin: experiment (PMID 24113065)
- MSI1 (musashi RNA binding protein 1): experiment (PMID 35262217)
- SOX1 (SRY-box transcription factor 1): experiment (PMID 24113065, 30581079)
- FABP7 (fatty acid binding protein 7): reported as BLBP; experiment (PMID 30581079)
